Organism: Candida tropicalis MYA-3404
Source: Gene Ontology annotations
Aspect: molecular function
Evidence codes: IEA electronic annotation

Genes annotated directly: enables, IEA (7):
- ALK2 (Alk2p)
- CTRG_03114 (cytochrome P450)
- CTRG_03115 (cytochrome P450)
- CTRG_01060 (uncharacterized protein)
- CTRG_02725 (uncharacterized protein)
- ALK8 (Alk8p)
- ALK6 (Alk6p)

Further genes annotated to more specific terms (3):
- ERG1 (squalene monooxygenase)
- HMX1 (Hmx1p)
- ERG11 (sterol 14-demethylase)

GO term: oxidoreductase activity, acting on paired donors, with incorporation or reduction of molecular oxygen, reduced flavin or flavoprotein as one donor, and incorporation of one atom of oxygen
Catalysis of an oxidation-reduction (redox) reaction in which hydrogen or electrons are transferred from reduced flavin or flavoprotein and one other donor, and one atom of oxygen is incorporated into one donor.
Identifier: GO:0016712
Parent terms: is a monooxygenase activity; is a oxidoreductase activity, acting on paired donors, with incorporation or reduction of molecular oxygen
Child terms with annotated genes: heme oxygenase (decyclizing) activity (1); squalene monooxygenase activity (1); sterol 14-demethylase activity (1)
